Gene group: Calcium homeostasis modulators (CALHM)
Species: Homo sapiens
Database: HGNC gene groups
Description: These genes encode ion channel proteins that are regulated by membrane voltage and extracellular Ca2+ concentration. A CALHM1 channel is a hexamer of CALHM1 monomers. CALHM genes are expressed in primate taste buds, exclusively in type II cells. References: PMID:26603282, PMID:24105910, PMID:27784631.
Identifier: HGNC group 1478
Parent terms: subgroup of Tetraspan junctional complex superfamily; subgroup of Ion channels by channel type

Members (6):
CALHM6, CALHM3, CALHM1, CALHM2, CALHM5, CALHM4
